Organism: Drosophila melanogaster
Source: FlyBase gene groups

Members (2):
- mRRF1 (mitochondrial ribosome recycling factor 1)
- mRRF2 (mitochondrial ribosome recycling factor 2)

Gene group: Mitochondrial translation recycling factors (TLNF-MRRF)
Identifier: FBgg0000580
Parent terms: subgroup of Mitochondrial translation factors (TLNF-M)
